Organism: Drosophila melanogaster
Source: FlyBase phenotype annotations (phenotypic class, or the anatomical structure affected)

Genes whose perturbation gives this phenotype (11):
- rn (rotund): rn<tot> PMID:26497147
- D (Dichaete): D<107> PMID:22648855; D<89> PMID:22648855
- kug (kugelei): kug<N103-2> PMID:39055932; kug<ΔICD.3xGFP> PMID:39055932
- fru (fruitless): fru<F> (adult stage, conditional) PMID:31679932; fru<F> PMID:33326795
- CaMKI (Calcium/calmodulin-dependent protein kinase I): CaMKI<EY07197> (adult stage, conditional) PMID:31679932
- ham (hamlet): ham<1> (somatic clone) PMID:22197833
- Sema1a (Semaphorin 1a): Sema1a<k13702> (cell non-autonomous, somatic clone) PMID:17224402
- Fili (Fish-lips): Fili<CRISPR> (cell non-autonomous, somatic clone) PMID:31341080; Fili<CRISPR> PMID:31341080
- ppk23 (pickpocket 23): ppk23<Δ8.284> PMID:33326795
- psidin (phagocyte signaling impaired): psidin<1> (somatic clone) PMID:23152593
- Osi8 (Osiris 8): Osi8<1> (adult stage) PMID:36217142

Phenotype: adult olfactory receptor neuron Or47b
Adult olfactory receptor neuron (ORN) that expresses Or47b (Benton et al., 2025). It also expresses fruitless (Yu et al., 2010) and sNPF (Carlsson et al., 2010). It innervates the antennal lobe glomerulus VA1v bilaterally, fasciculating with the antennal lobe commissure (Kaur et al., 2019). Its dendrite transduces signals from antennal trichoid sensillum at4 (Couto et al., 2005; Grabe et al., 2016). It responds to a pheromone secreted by males and females (van der Goes et al., 2007). It develops from an Nab precursor (Benton et al., 2025). There are around 40-50 of these cells on each side (Benton et al., 2025).
Identifier: FBbt:00067056
Synonyms: adult ORN Or47b; odorant receptor neuron Or47b; odorant receptor neuron VA1v; ORN (Or47b); ORN at4A; ORN at4Z
Parent terms: is a fruitless expressing neuron; is a sNPF neuron; is a antennal olfactory receptor neuron of trichoid sensillum; is a bilateral antennal lobe receptor neuron; is a adult neurosecretory neuron; is a adult peptidergic neuron; is a adult pheromone-sensing neuron
